Organism: Homo sapiens
Source: ChEA3, ARCHS4 co-expression library
Content: the 300 genes whose expression follows the factor's most closely across public RNA-seq samples

Co-expressed genes (300):
BUB1B-PAK6, AKT1, SMARCD2, STARD10, SPDEF, FOXA1, KRT8, ESRP2, SACK1H, CYB561, GATA3, NHSL3, CANT1, EPN3, GRHL2, SSH3, SLC2A4RG, APH1A, CDH1, RAB1B, CLDN3, CORO1B, KRT19, CDC42BPG, GNB2,
PIEZO1, RBBP8NL, BCAS3, ST14, CERS2, ZNF217, XBP1, PCNX3, PTPA, JUP, SREBF1, HSPB1, GSE1, LLGL2, ELMO3, HID1, KRT80, BCL9L, CENPB, ERBB3, MLPH, CPT1A, KRT18, SEC16A, ZNF512B,
TRIM37, EEF1A2, ALDH3B2, SH3GLB2, GRINA, LSR, ARRDC1, SLC25A10, TRAF7, ADAM15, PPDPF, ERGIC1, SCRIB, TMEM184A, CNOT12, RXRA, SPTSSB, GIPC1, MAZ, CACNG4, USP32, SPINT1, BCAM, PKP3, PLXNB2,
G6PD, IQANK1, TJP3, FKBP4, RPS6KB1, NECTIN2, MARK2, CSDE1, ZBTB7B, AP1S1, PAK4, EEIG1, TMEM132A, VPS37C, ENSA, BLTP2, RPS3AP6, SLC9A2, GJD3, CELSR1, NCOA3, EPHB4, NACC1, SAPCD2, PGAP6,
OGFR, INPPL1, RAB25, CREB3L4, BAG6, MUC1, FAM120A, PRLR, IGSF3, TSPAN15, SLC39A6, EIF4G1, N4BP3, NHERF1, TBC1D9B, NHERF2, TPRN, DDR1, PROM2, PTPRF, HDGF, TNRC18, THEM6, MYH14, ESR1,
PSMD6, SLC4A2, UBE2Z, CLUH, TAOK2, HELZ2, SPATA31D2P, PWWP2B, JPT2, RPL8, INTS1, IRAK1, UPF1, CCDC85C, FBRS, ESRRA, FASN, SLC52A2, DOK7, AP1M2, CEP170B, INO80B-WBP1, CAPN1, RHOD, HOXC13,
CUEDC1, ANAPC2, LRP10, RGL2, RAB35, ARF3, U2AF2, MYO1C, RHPN1, EEF2, P4HB, AKT1S1, INHBB, REPIN1, ZNF768, CACNA1H, TSPAN17, MOGS, TBC1D9, TRIM25, PREX1, PRKCSH, PRPF19, EVPL, EPS8L2,
NELFB, RAD23B, CAPNS1, NPEPL1, PPP1R16A, LRP5, SEMA3F, PAK2, SYNGR2, SBNO2, TRIM28, GFRA1, NOP9, RARG, SCYL1, TMPRSS13, DYNC2I2, ERF, VANGL1, GREB1, SOWAHB, RAI1, GANAB, ARHGEF16, SEMA3C,
ENTPD2, SF3B4, ZNF664, ISY1-RAB43, CBX4, MGAT4B, PRRC2A, MYO5C, SULF2, IRF2BP1, SMG5, DNM2, NUMA1, EEF1D, VWA1, CNNM4, APPBP2, SART1, MAP3K11, TATDN2, ABCD1, CPSF1, TMEM63B, IRX3, LRRC59,
ZNF598, PACSIN3, TRPS1, DVL3, GPR107, MEPCE, SLC27A4, TTC39A, P2RY2, MAPKAPK2, PRMT6, DUS1L, CRABP2, IRS1, CASZ1, CDC50B, DDX54, CELSR2, IPO4, RHBDF1, SLC39A7, CHMP1A, JAG2, CAMSAP3, ULK1,
LSM14B, VAV2, RARA, ADCY6, ZBTB22, ZDHHC5, LAMA5, CLTC, DLST, RCC1L, CLDN7, ZNF865, ZDHHC7, CDC42BPB, CGN, LY6E, RAB5C, HIPK1, PRPF6, PIP, ANKRD52, LRRC45, HNRNPUL2-BSCL2, SCAF1, PYGO2,
EPS8L1, PFKL, IL17RC, RPS6KA4, AGRN, EMP2, GAA, CHMP4B, GALNT6, WWC1, SLC1A5, HEATR6, PIK3R2, F11R, IMPDH1, NIBAN2, CAPN15, EIF3C, EPPK1, ARHGAP39, SPATA20, FBRSL1, RNF224, MRPL42P4, KCTD3

Transcription factor: ZBTB42 (zinc finger and BTB domain containing 42)
